extended life span WBPhenotype:0000061
Caenorhabditis elegans, WormEnrichr library Phenotypes WormBase 2018

Set type: genes associated with a phenotype

Genes (634):
sam-4 madd-2 col-94 cct-2 sem-5 srh-254 mrpl-46 eif-1.A ddl-2 cnk-1 cyc-1 rps-11 F01G4.6 spe-26 K10B4.3 qars-1 dpl-1 F56D5.5 ndua-5 rha-2 inf-1 tbp-1 orc-2 nhr-154 lam-2
str-49 mel-28 ril-2 fahd-1 mlk-1 eat-2 C46G7.2 nrx-1 div-1 rps-14 ril-1 npa-1 rps-15 cpn-3 sir-2.1 ndub-10 cox-6B chn-1 F54D5.5 sru-16 tkt-1 ndab-1 slc-25A42 scl-4 clk-9
rack-1 C26B2.2 ttr-5 prx-11 ceh-18 Y39A3CL.4 egl-18 hlh-6 rps-21 max-2 cox-6A daf-3 K12H4.5 rml-1 let-23 nog-1 cha-1 clk-10 glct-6 sru-17 sad-1 tph-1 rle-1 hmg-4 F23F1.6
sas-5 gid-1 spg-7 spv-1 rsr-1 gpd-3 rrp-8 set-26 mars-1 let-630 dnj-19 rpl-7 iff-1 mrp-5 F21D5.5 unc-62 ifg-1 trd-1 his-42 let-363 cfim-1 str-2 Y75B8A.13 ftt-2 jmjd-2
mrps-9 tba-5 spn-4 pigb-1 nhr-14 gop-2 C50D2.2 mai-1 prx-13 cacn-1 rpl-7A cnt-1 rpn-10 sel-5 rps-9 enu-3.2 ttr-1 isp-1 egl-30 scrm-8 nduf-9 ZK1290.18 spr-5 osm-5 asb-2
eef-2 xpf-1 cul-6 eif-3.F idha-1 utx-1 ada-2 nhr-23 cct-1 osm-3 wts-1 eor-2 gcy-29 ant-1.1 daf-15 set-15 mrpl-50 ddo-3 daf-16 rps-12 srw-20 tag-322 F44G4.5 unc-83 sos-1
sinh-1 rpl-19 dnj-12 tbb-2 eef-1B.1 Y54G9A.7 ash-2 F21D5.4 clk-6 utp-11 mom-2 dpy-22 Y82E9BR.14 aass-1 rpl-30 abtm-1 fat-3 clk-7 gar-3 rps-6 rpl-28 enu-3.6 F40F8.11 B0511.6 lsd-1
Y46E12A.3 lin-5 K07H8.8 unc-17 set-9 pab-1 tpk-1 his-25 tax-4 ral-1 inx-9 asb-1 zyg-11 C08F8.2 nuo-4 Y39F10C.1 cct-8 aak-2 B0250.5 gro-1 daf-11 erm-1 cyd-1 maoc-1 ser-4
rars-1 egl-15 rnf-5 gpi-1 enu-3.5 vhp-1 srg-53 R05A10.5 Y92H12BL.1 lpd-9 nuo-5 Y55H10A.2 C09B7.2 npp-10 rpl-17 hcf-1 T20B12.7 crn-5 eef-1A.1 LLC1.121 ZC132.11 rnr-2 ccm-3 daf-9 pptr-1
spe-5 dlat-1 F49F1.12 sftd-3 pat-4 akt-1 C14A6.16 teg-4 iars-1 fat-4 nduc-2 mdh-2 ZK1251.14 akap-1 gdh-1 Y46H3C.6 mccc-2 F19B6.1 aat-8 acn-1 W09H1.4 slc-36.1 rsks-1 ubc-6 pgl-3
atp-4 C27B7.7 nas-38 B0261.6 C08A9.3 unc-52 clk-4 rpl-34 ipgm-1 kars-1 F26A3.4 laat-1 grl-19 mir-34 tbc-1 cwp-4 gei-15 drr-2 unc-78 uaf-1 acs-5 cox-5B tsr-2 evl-20 ndus-8
atp-3 rbbp-5 enu-3.1 lias-1 enol-1 aex-3 alh-4 cki-1 flcn-1 rpl-31 tdp-1 sgk-1 pghm-1 aps-1 tbh-1 eif-2beta arr-1 dod-23 pdhk-2 sart-3 gon-1 aka-1 cyp-33E2 crn-3 col-92
tufm-1 eif-3.E csn-5 rbr-2 gut-2 T28D6.4 rps-23 dars-1 sre-25 ptr-4 yars-2 rpl-10L skpo-3 F09F7.5 Y39F10C.3 inx-14 C16C10.1 pxmp-4 rpc-2 prdh-1 mes-2 ife-2 ser-3 ulp-4 cct-4
slcf-1 snrp-3 dld-1 frh-1 age-1 F49C12.9 set-2 nhr-25 Y71H2AM.1 srrt-1 D1054.8 mrpl-1 ndub-6 rps-5 pat-6 lsm-4 gldi-9 mes-4 gtf-2H1 his-13 eef-1A.2 rsp-8 col-93 icd-2 asg-2
lin-40 F42A6.1 Y45F10D.7 egl-3 aipr-1 ddl-1 F13G3.10 ced-3 rfc-1 C03H5.3 aph-2 eat-3 htas-1 icl-1 Y53G8AL.3 ftn-1 C47D12.2 skn-1 glp-1 F13B6.1 cox-6C rad-8 cyn-7 pdcd-2 sams-2
bug-1 pak-1 wah-1 hsb-1 Y43F8B.12 mrps-33 dlst-1 eif-3.B wdr-23 cep-1 F53F4.11 egl-9 nuo-2 abce-1 ins-7 hrpa-1 mrpl-44 lonp-1 T05F1.8 mrpl-47 letm-1 ins-39 rps-8 cnc-5 T20B12.3
nuo-6 F02D10.6 hrpk-1 phb-1 mfsd-8.3 eif-1 ucr-1 fkb-6 T04A11.14 clk-3 drp-1 nuo-1 F57B9.3 rps-27 clec-227 cct-6 Y75B8A.33 atl-1 daf-28 B0546.3 gex-5 dylt-1 ins-35 nduf-7 acs-4
inx-8 prx-5 raga-1 rpsa-1 Y53F4B.23 nduf-2.2 vang-1 pfn-2 F55B11.5 eif-2Bdelta C35A11.3 rpl-4 egl-45 wdr-5.1 rplp-0 ero-1 cdk-1 rps-16 T28A8.6 W05F2.8 rpl-9 srw-99 eif-3.D C42C1.3 ints-6
srlf-4 Y53G8AR.8 phb-2 egl-8 cox-7C F21D5.6 htp-3 F35D2.3 ubh-4 hpl-2 T05A1.5 lip-1 jhdm-1 lbp-6 T06G6.4 K01D12.3 nuo-3 tpa-1 gpd-2 rict-1 elo-2 R11D1.13 elt-3 glc-4 C33F10.12
xdh-1 drr-1 cec-3 ddl-3 B0261.5 rpl-3 npr-39 pyc-1 par-5 pos-1 F48E8.3 cutl-28 H06H21.8 scl-8 cox-5A shk-1 gid-7 nobh-1 pgl-1 clk-5 mak-2 irg-6 sod-2 amt-2 atp-2
akt-2 ZK1127.5 rps-29 pgl-2 fzy-1 par-1 max-1 rps-26 idh-1 vha-6 ins-18 Y69A2AR.19 vit-3 mans-1 tatn-1 clk-1 sod-3 vit-5 ent-5 R08E3.3 srw-100 Y71H2AR.2 tald-1 tba-7 C38D4.10
H04D03.6 Y22D7AL.10 ogdh-1 Y47G6A.15 cdh-12 W03G1.5 rps-3 ctsa-3.2 prp-40 Y71H2AM.20 vit-4 apr-1 ZK686.2 cul-5 egl-27 atp-1 fat-2 mecr-1 prel-3 hsp-110 mtch-1 pold-1 atp-5 rps-10 Y73B3A.1
epc-1 T02H6.11 mcm-2 snr-5 eak-7 rps-15A mrpl-12 Y82E9BR.22 gop-3 rpl-10a sid-2 R10H10.7 nhr-71 his-37 hpd-1 cox-4 C36H8.1 yap-1 tbce-1 vhl-1 oga-1 athp-2 ndub-3 xrn-1 rab-10
gla-3 his-9 hif-1 emb-27 sams-1 cchl-1 cpna-3 hpo-19 B0513.7 pup-2 rpa-1 elt-6 pdk-1 rps-20 ndub-7 miro-1 tceb-3 glb-4 ptp-3 mrpl-16 set-21 ptr-24 C47E12.2 rpl-6 ula-1
kgb-1 spt-4 nrfl-1 eif-3.G dsh-2 asm-3 enu-3.3 sca-1 age-2 clec-186 mcm-7 nhx-2 nsun-1 ykt-6 aco-2 pod-1 symk-1 B0280.9 vab-1 enu-3.4 pha-4 tes-1 dgk-5 daf-2 cyc-2.1
rpl-23 rpb-8 F53H1.3 vtip-1 Y57G11C.1147 tsg-101 prp-38 T23D8.3 hach-1
